# sulfite export across plasma membrane

Organism: Rattus norvegicus
Source: Gene Ontology annotations
Aspect: biological process
Evidence codes: IBA biological aspect of ancestor; ISO sequence orthology

The directed movement of sulfite from inside of a cell, across the plasma membrane and into the extracellular region.

Genes annotated directly (4):
- Gbp6 (guanylate binding protein family member 6): involved in, IBA
- Abcg2 (ATP binding cassette subfamily G member 2): acts upstream of or within, ISO | involved in, IBA
- Abcg3l4 (ATP-binding cassette, subfamily G (WHITE), member 3-like 4): involved in, IBA
- Abcg3l2 (ATP-binding cassette, subfamily G (WHITE), member 3-like 2): involved in, IBA

Identifier: GO:0160244
Synonyms: sulfite efflux
Parent terms: is a sulfite transmembrane transport; is a export across plasma membrane; part of detoxification of sulfite
